GO term: positive regulation of natural killer cell mediated immunity
Species: Homo sapiens
Database: Gene Ontology annotations
Description: Any process that activates or increases the frequency, rate, or extent of natural killer cell mediated immunity.
Identifier: GO:0002717
Synonyms: positive regulation of NK cell mediated immunity; up regulation of natural killer cell mediated immunity; up-regulation of natural killer cell mediated immunity; upregulation of natural killer cell mediated immunity
Parent terms: is a positive regulation of lymphocyte mediated immunity; is a regulation of natural killer cell mediated immunity; is a positive regulation of innate immune response
Regulates: positively regulates natural killer cell mediated immunity
Child terms with annotated genes: positive regulation of natural killer cell cytokine production (8); positive regulation of natural killer cell mediated immune response to tumor cell (7); positive regulation of natural killer cell mediated cytotoxicity (25)
Aspect: biological process
Evidence codes: IBA biological aspect of ancestor; IDA direct assay; IEA electronic annotation; ISS sequence or structural similarity

Genes annotated directly (4):
- HLA-E (major histocompatibility complex, class I, E): involved in, IDA PMID:9754572
- SH2D1B (SH2 domain containing 1B): involved in, ISS
- CD160 (CD160 molecule): involved in, IEA
- RASGRP4 (RAS guanyl releasing protein 4): involved in, ISS; IBA; IEA

Further genes annotated to more specific terms (27):
- IL12A (interleukin 12A)
- KLRC1 (killer cell lectin like receptor C1)
- KLRD1 (killer cell lectin like receptor D1)
- KIR2DL4 (killer cell immunoglobulin like receptor, two Ig domains and long cytoplasmic tail 4)
- SLAMF6 (SLAM family member 6)
- RAET1E (retinoic acid early transcript 1E)
- PIK3C3 (phosphatidylinositol 3-kinase catalytic subunit type 3)
- NECTIN2 (nectin cell adhesion molecule 2)
- CLNK (cytokine dependent hematopoietic cell linker)
- LAMP1 (lysosome associated membrane protein 1)
- NCR3 (natural cytotoxicity triggering receptor 3)
- RAET1G (retinoic acid early transcript 1G)
- IL21 (interleukin 21)
- RASGRP1 (RAS guanyl releasing protein 1)
- CRTAM (cytotoxic and regulatory T cell molecule)
- KLRC2 (killer cell lectin like receptor C2)
- KLRC3 (killer cell lectin like receptor C3)
- AP1G1 (adaptor related protein complex 1 subunit gamma 1)
- HLA-F (major histocompatibility complex, class I, F)
- PVR (PVR cell adhesion molecule)
- CADM1 (cell adhesion molecule 1)
- CD226 (CD226 molecule)
- IL12B (interleukin 12B)
- KLRK1 (killer cell lectin like receptor K1)
- KLRC4 (killer cell lectin like receptor C4)
- HLA-C (major histocompatibility complex, class I, C)
- HLA-G (major histocompatibility complex, class I, G)
